Doxacurium chloride
Homo sapiens, Harmonizome dataset HMDB Metabolites of Enzymes

The dichloride salt of doxacurium. It is a mixture of the (1R,2S,1'S,2'R), (1R,2S,1'R,2'S) and (1S,2R,1'S,2'R) stereoisomers (a meso isomer and two enantiomers, respectively) of 2,2'-[(1,4-dioxobutane-1,4-diyl)bis(oxypropane-3,1-diyl)]bis[6,7,8-trimethoxy-2-methyl-1-(3,4,5-trimethoxybenzyl)-1,2,3,4-tetrahydroisoquinolinium] dichloride, all of which are in a trans configuration at the 1 and 2 positions of the tetrahydroisoquinolinium rings. A competitive neuromuscular blocker, it is used to provide muscle relaxation in general anaesthesia and to facilitate mechanical ventilation in patients in intensive care. (Chemical Entities of Biological Interest Ontology, CHEBI_4707)

Link: http://www.hmdb.ca/metabolites/HMDB15266
Set type: metabolite
Association: protein-metabolite associations by manual literature curation
Measurement: association by literature curation

Genes (3):
- CHRNA2 (cholinergic receptor nicotinic alpha 2 subunit)
- CHRM2 (cholinergic receptor muscarinic 2)
- BCHE (butyrylcholinesterase)
